Organism: Homo sapiens
Source: ChEA3 tissue library, skin
Content: genes co-expressed with the factor in samples of this tissue

Co-expressed genes (300):
ZNF280D, ZNF471, SPATA6L, MCF2L2, TPH2, TMC2, ZNF37A, EYS, HTRA4, PCDHA4, TOGARAM2, KANSL1L, PUS7L, CTD-2554C21.2, GALR1, FGF13, LINC02898, KLRD1, CFAP69, EFHC1, ACSM2B, RPS6KA5, OLA1P3, ZNF37BP, CCDC122,
SGK3, POU5F2, TCAF2, KIR3DX1, KCNV1, SSTR2, RP11-484L7.2, CCDC30, ZNF891, FAM228B, HELB, INTU, TRAPPC3L, C4BPB, LCLAT1, CLN5, TEX9, NXNL2, GPR137C, PPIP5K2, L2HGDH, CCDC144A, OPHN1, ACSM2A, ZFP14,
EFCAB6, ATRNL1, ZNF844, DDHD1, CCDC169, ATP10B, CHMP1B2P, LHFPL5, ASB3, DELEC1, XRCC2, RP11-153M7.3, ADH4, ADAM32, SERPINA10, MGAT4C, GLIPR1L2, ZNF26, MYLK3, RP11-307A17.2, ZNF383, COL28A1, VPS13B, ZNF506, FAM47E,
FBXO15, CENPC, UNC13C, ACBD7, NOPCHAP1, A1BG, CTCFL, FAM221A, ZDHHC15, SLC60A2, ADAMTSL3, POTEC, CYP46A1, CSMD3, SHPRH, ORC4, EFCAB3, AFG2A, WDR17, RP11-455G16.1, SMAD2, SAG, ASB4, RNF125, CA5A,
ATP9B, TFPI, RGR, TECRL, RP11-749H20.3, C12orf76, ZNHIT3, RFTN2, SLC35E3, ZNF382, ZBTB37, MTRFR, AKAP19, LDHAL6CP, RPAP2, SLFN12L, CHRNA7, ZNF8, ZNF557, AP002962.1, TCTN1, FER, PDE6A, ZBTB8B, MKLN1,
CA5B, POLR1HASP, RP11-169L17.3, HTN1, ODF2L, TPRXL, WDPCP, RP5-1000K24.2, USP8, RP11-1023L17.1, SYCP1, FRK, KYNU, ABCA9, ANKRD36BP2, PLEKHA5, CFAP92, ALPK1, PRDM5, KIAA1328, CNKSR3, IRAK1BP1, ZNF765, FCRL5, SZT2,
MIPOL1, PPP5D1P, FSIP2, STARD8, C4orf36, ZSCAN30, KPNA5, FGD4, THUMPD1, DMAC2L, CDKL5, C5AR2, EFCAB12, CHST6, AGO3, FCAR, ARHGAP15, LRRC57, ZNF480, ABCA5, SLC1A6, ZNF793, TMEM182, FAM227A, CCDC90B,
TRMT9B, PARP15, ZNF774, CYSLTR1, CTD-2311M21.2, SLC2A5, ALG10B, ARHGEF9, PTCHD1, TBCK, SLC16A10, ZC3H11D, ZNF713, SLCO5A1, GBP4, CEP43, PGM5P2, FYB2, FRRS1L, AP4S1, SULT1B1, ZNF766, SFT2D2, XKR4, PKD1L2,
MBD5, EPM2AIP1, DISP1, ANKLE1, ZNF430, IYD, GADL1, ZNF829, IGSF6, KCNB1, KIF6, STARD9, B3GAT1, TEX35, NPAP1, KLB, ZNF665, ZNG1A, SCAI, DNTTIP2, NUGGC, NPFFR1, CCDC144BP, ETFB, AP3B2,
ASTN2, SLC24A2, CAPS2, UGGT2, RSBN1L, ZNF670-ZNF695, ACOT11, EPPIN, ARHGAP28, IQCF3, BMS1P2, ZNF141, ABCC9, TTC7B, GCSAML, ZNF556, GEMIN6, FAM241A, ZNF431, CARF, TMEM106B, NOX5, TMEM212, ASPA, SCART1,
CNOT2, HFM1, RP11-646I6.3, CYB5R4, NAV3, CCL28, RO60, ANKRD36, ANKRD36B, F2RL3, ZNF788P, ZNF154, TPTE2P2, ZNF519, BAZ2B, C2orf92, APLF, UNC80, CCSER1, TIGD1, ZNF169, SETDB2, AC008072.1, SSBP2, ABRAXAS1,
FTO, SPTLC3, LYRM7, MDM4, ZKSCAN3, LIPT1P1, HCAR1, CLNK, CFAP54, REXO1L1P, CRPPA, XKR9, RPS4XP5, TBC1D32, C12orf60, ZC3H6, SLC11A1, HLA-DQA1, HAMP, NEDD4, PGBD2, PLEKHD1, RIMS2, SCAND2P, SCN3B

Transcription factor: ZNF124 (zinc finger protein 124)
